nhr-237 (NR LBD domain-containing protein)
Caenorhabditis elegans, ChIP-Atlas target genes

Method: ChIP-seq peaks within 1 kb of the transcription start site, averaged over public experiments; at most 1,000 genes are listed

Genes ranked by mean peak score (1000):
frm-5.2, C55C3.8, C26H9A.3, F39E9.14, Y57G11C.8, Y80D4G.2, egas-1, Y62E10A.3, srz-32, clec-9, srv-21, trf-2, Y57G11C.1130, K08D8.1, K08D8.6, srt-28, C24B9.3, T27A8.7, sre-47, Y71A12B.12, clc-23, fbxb-58, cdc-48.1, rpl-3, fbxa-75,
tasp-1, rnf-113, K01G5.10, ins-39, srh-246, rpl-15, K11H12.8, K11H12.1, spcs-3, K12H4.5, K12H4.3, C06A1.6, rpl-18A, Y17G9B.5, Y51B9A.5, rpl-35, tyr-5, snf-7, ska-3, rps-12, K12H4.6, cyc-2.1, tra-3, dld-1, nspg-9,
mog-4, set-21, rpl-7A, iff-2, F54C9.14, Y62H9A.7, egg-5, ZK1248.17, Y1A5A.1, C36E8.6, H41C03.3, ugt-24, C49A9.6, clec-47, rps-20, ekl-4, eelo-2, hsp-1, rps-28, Y41D4B.4, set-16, drr-2, rfc-4, eef-1A.1, Y105C5A.1272,
Y105C5A.1268, tag-340, nhl-2, rpl-12, lin-54, puf-9, atat-2, ntl-11, sdz-19, ZK1053.2, cka-2, asp-19, mig-5, cct-1, F36A2.7, F44E5.4, ftt-2, rpn-3, hsp-110, cox-6B, nduc-2, Y71H2AM.20, rps-24, cox-5A, Y8A9A.2,
str-52, srbc-20, K08E7.8, sec-61.G, F32D8.13, rps-19, hsr-9, T13G4.4, tba-2, C47B2.2, C53C11.4, rgs-8.2, cnk-1, icd-2, Y23H5B.3, bag-1, hsp-90, C47E8.4, C47E8.11, W09C5.12, clec-196, pqn-51, K11D12.14, T07A9.14, rps-3A,
ifet-1, col-72, F32D8.7, lgc-26, ins-13, rab-7, mex-1, W03C9.5, rgs-8.1, vha-8, C17H12.2, tos-1, his-37, C50F4.6, rpl-37A, bop-1, K08F11.1, eef-2, clsp-1, rpl-11.2, nrde-2, atad-3, mtm-3, eef-1G, ctf-4,
wwp-1, Y20F4.8, bet-2, jtr-1, Y77E11A.7, dpy-23, vig-1, rps-15A, polh-1, ZC204.13, top-2, npp-3, Y87G2A.18, Y87G2A.1, rps-15, F36A2.9, hsp-60, Y22D7AL.10, malt-1, ceh-38, vps-39, vps-32.1, icd-1, C56C10.7, rpa-2,
rab-14, nipi-3, jun-1, C16D2.1, mrps-7, Y57G11C.3, imb-3, rab-18, par-2, kbp-4, supr-1, dnj-28, tba-1, cox-5B, tub-2, Y71G12A.5, rpl-28, nhr-238, mrpl-49, atx-2, zfyv-19, ecps-1, rpl-22, mfsd-13.1, imb-1,
ify-1, mcrs-1, atp-1, plrg-1, dnj-13, F54D5.9, wee-1.3, cdk-7, Y53C12A.6, Y53C12A.11, fbxl-2, serp-1.1, snr-4, let-70, klc-1, fbxa-90, efl-1, atg-7, rpl-5, ntl-2.1, col-38, sco-1, mrpl-28, C01F1.6, rml-4,
swp-1, rpl-23, tre-1, dad-1, swsn-3, Y47H10A.4, wip-1, larp-1, fipr-17, Y48A6B.3, hmgs-1, F25B4.4, cct-8, Y55F3AR.2, spc-1, prp-19, emb-1, K10D2.5, F17E5.2, klp-18, cogc-2, abcf-2, T27E9.2, cbp-1, rps-16,
pdhk-2, mut-15, fib-1, eif-3.B, sms-2, arr-1, wapl-1, htz-1, sym-4, spin-4, rsp-3, rps-10, rbd-1, T23F6.3, tmem-39, cebp-1, hex-3, fbxb-85, tmie-1, unc-85, rbc-2, ndua-8, Y54F10AM.15, rpl-6, irld-1,
Y59A8B.24, lin-7, Y54G11A.9, Y54G11A.17, elof-1, Y41E3.1, epn-1, eif-3.C, eel-1, phb-2, F48A11.4, vps-51, rpsa-1, rbg-3, rab-5, nmat-2, lin-35, F44E7.4, B0393.8, tomm-20, mrps-21, jmjd-1.2, F29B9.11, tmem-107, sti-1,
rps-26, rpl-4, B0041.8, pak-2, agt-2, T26A8.4, pdtf-1, F09E5.3, C45B11.9, C45B11.8, tbc-14, Y50D4B.2, tim-1, Y75B8A.23, mtx-1, dnj-12, ttc-7, rsp-6, ddp-1, C33H5.13, haf-3, F57A10.2, ndab-2, egl-30, C53H9.4,
sqd-1, Y39E4B.6, srd-43, gpap-1, chd-7, scpr-1, Y18D10A.4, lsy-13, gtsf-1, C04A11.5, mrpl-15, sec-15, C28G1.2, pabp-2, marc-3, gldi-8, vps-72, C17E4.11, rps-23, eif-3.E, dpm-3, B0511.17, Y39B6A.43, mrck-1, ppm-2,
drap-1, dnsn-1, cpsf-1, C24H12.4, fau-1, rpl-39, rpb-11, asb-2, W01G7.4, C26F1.3, vha-12, F13H8.2, W02D3.4, W02D3.13, ndk-1, cert-1, enee-1, eef-1A.2, simr-1, set-26, tsr-2, C06A5.3, sor-3, sri-5, rsr-1,
F59A6.11, rcat-1, R11.4, F53C11.5, B0511.11, pqn-59, nra-2, lin-53, klp-13, vha-1, sqv-3, atp-2, C34E10.12, C34E10.10, trap-3, sec-61.B, nhx-5, rsl-24D1, spcs-2, rpl-41.2, rpl-41.1, mrg-1, gnrr-1, vps-22, rpl-35A,
his-68, his-67, farl-11, alg-5, C27F2.9, jhdm-1, klp-6, hsp-3, C15H9.5, nduf-11, Y53F4B.9, Y53F4B.11, siah-1, epg-7, smg-8, ears-2, uncp-18, F40E3.3, wdr-23, B0205.9, attf-2, F09G2.2, sup-35, prp-8, fust-1,
bath-42, Y48A6C.4, clec-223, rpl-31, dnj-11, sac-2, R04F11.5, R04F11.2, F38A5.2, prx-1, pfd-1, F01G4.6, mgrn-1, rpn-9, lgg-2, T06D8.9, lin-9, gex-3, epg-9, snrp-3, unc-40, npp-7, vps-25, lin-23, edc-4,
cct-6, alh-9, Y94H6A.3, fdx-2, pbs-3, pir-2, pfs-2, agl-1, syf-2, K04G7.1, rps-21, rpl-36A, nuo-1, hrpa-1, fmo-2, C09H10.4, unc-76, hat-1, M03C11.3, zip-2, rpl-9, lpd-7, zip-4, nol-58, brc-1,
acs-19, scpl-3, wrt-5, rpb-3, pcn-1, pas-4, cept-2, aman-2, F58H1.3, F07H5.13, cct-7, T10B5.4, mif-3, F13G3.10, tmed-10, rps-17, pola-1, Y47D3A.1, F20D12.12, ufd-2, dnj-9, set-25, miz-1, misc-1, czw-1,
cmtr-1, B0432.10, M02F4.2, B0284.3, dao-5, fbxa-221, F58D5.5, unc-14, nol-10, mig-38, lin-66, cec-5, F40F11.3, eif-3.J, cls-2, ahsa-1, R107.5, C01G10.7, eat-16, spd-5, snr-6, npp-6, Y49E10.16, mcm-3AP, Y61B8B.3,
T24D8.6, rps-27A, cyc-1, rme-4, mdt-19, apb-1, rpl-13A, lin-59, elk-2, lias-1, mec-6, W03H9.2, npp-18, kin-29, lin-46, hsp-6, R186.8, R186.3, F09E5.8, C37H5.5, wdr-46, zfp-3, npp-12, Y48G10A.2, T23H2.3,
wshc-2, sre-23, otub-2, smu-1, M04B2.4, glit-1, dnj-14, spas-1, rpl-10a, nbet-1, mek-5, Y71F9AL.9, Y59E9AL.36, C37A2.8, exos-8, atp-3, phm-2, F27C1.2, rsp-4, npp-19, ndx-6, thum-1, try-6, scc-1, rpn-5,
skn-1, ccar-1, npp-8, rps-4, nlp-4, Y43B11AR.3, F59C6.18, trap-2, taf-12, ile-2, Y53G8AM.8, Y39G8B.2, rsp-2, rsp-1, rpl-17, rab-19, nucb-1, hsp-12.3, aps-3, Y62E10A.23, Y62E10A.20, Y48G8AL.7, Y41D4A.6, Y41D4A.4, T10E9.8,
T10E9.2, F38E11.9, vha-15, usp-4, C04B4.6, C18B12.4, xbp-1, mcd-1, T02E1.2, F08G2.5, rps-27, nhr-48, lin-28, clu-1, prp-40, picd-1, mdt-26, ift-43, fut-3, Y43F4A.4, F46H5.2, C34C12.8, ogt-1, let-526, chmp-7,
snpc-3.4, mrpl-45, cox-4, Y119D3B.12, smr-1, Y105C5A.1, M70.5, ubc-25, sur-2, rpl-19, npp-14, hinf-1, cel-1, T24B8.3, imp-2, enpl-1, Y20F4.4, ndc-80, col-2, cap-1, D2024.5, D2024.4, rpl-7, rab-11.1, grk-1,
F19C6.2, rde-4, mrpl-55, hyls-1, hpo-9, cye-1, cox-14, Y70G10A.4, urm-1, taf-11.3, sas-4, mrps-28, F10E9.11, F10E9.10, vps-37, ubq-2, sluh-7, lin-36, frg-1, atg-3, ZK1010.2, rpt-2, aps-1, fkb-6, cgh-1,
T09B4.3, F31D4.2, C07H6.9, sap-140, rfp-1, mdl-1, Y53G8AM.2, R05D3.8, W06H8.6, T13C5.6, F02C12.3, C14F11.7, B0348.10, rpl-14, Y97E10AR.1, seip-1, hel-1, C26D10.4, sas-6, aakg-5, ZC506.1, Y45F10D.7, meic-1, algn-5, ZC13.1,
Y45G5AM.9, rpl-37.1, W09G10.9, hrpu-2, ints-8, Y81B9A.2, vbh-1, ubc-6, pqn-87, nhr-47, mrpl-17, dnj-19, akt-2, aka-1, pinn-1, E01B7.2, C06H5.8, nhr-256, lam-1, W03F8.4, zyg-1, ufd-3, sam-4, ddl-1, F59E12.17,
C27C12.4, C27C12.1, C05C10.5, ppm-1.A, mars-1, attf-3, F58B3.6, F54C4.4, ZK829.7, thoc-7, rpl-29, B0513.4, gldi-4, rpl-32, slrp-1, rpl-38, Y43F8B.2, mnk-1, lem-2, mafr-1, ztf-9, yju-2, npl-4.2, npl-4.1, eif-3.L,
T28B8.1, snr-2, hmg-1.2, W08E3.4, W05H12.4, C01A2.1, nrde-4, cyn-3, K11D2.4, unc-108, syd-2, sdc-2, pri-2, W02D9.2, kin-19, C04C11.25, rpl-13, sec-16A.2, txdc-9, popl-1, mrps-17, K06H7.2, vps-4, F16B12.6, vps-60,
tbb-1, rib-2, nsf-1, mif-4, ipla-6, glr-6, ash-2, adr-1, nosr-1, F41E6.15, pdi-6, patr-1, mdf-2, let-630, hcp-6, epc-1, dna-2, nduv-3, Y111B2A.12, dnbp-1, F54F2.6, F13C5.2, nhr-49, ubc-7, nhr-179,
gsp-2, gcy-33, cpr-9, usp-39, nep-18, nbs-1, hil-7, gmps-1, cap-2, T26G10.1, unc-23, tag-281, tag-280, ruvb-2, nurf-1, cul-5, T22D1.18, T10B5.3, sec-61.A, rps-18, mrpl-37, lin-38, knl-1, evl-14, dcn-1,
ZK1010.10, C02F5.2, C02F5.10, natc-1, dnj-22, ccdc-47, mai-2, C09E7.7, R12A1.3, nra-3, hrpk-1, mrp-2, hrpf-2, bli-6, spe-15, pigm-1, kgb-1, cup-14, ndub-8, T07A9.12, B0491.6, twf-2, F53C3.6, spk-1, rheb-1,
arf-1, B0464.9, snrp-40.1, scyl-1, nhr-237, F08G12.3, his-32, his-31, wts-1, tent-5, T20F10.2, pbs-7, mes-2, Y50D4C.5, M162.15, F39H11.1, C36B1.9, teg-1, mcm-10, nhr-142, F44E7.9, C03B1.10, rps-13, nfx-1, T09B4.8,
B0546.4, srpa-68, srh-16, spat-1, rsp-7, prcc-1, lact-3, ego-2, ech-5, Y53H1C.3, snu-13, F59E12.6, F59E12.15, F57C2.5, F56B3.11, F25H8.2, trmt-10A, C39E9.12, pde-12, hlh-11, cdc-6, acin-1, pafo-1, Y62F5A.12, eef-1B.1,
aha-1, aco-2, F02E9.5, C25A1.15, cnnm-2, R04E5.9, cdk-5, zwl-1, sec-24.1, pqn-21, ima-3, hrpu-1, dot-1.1, citk-1, pkhm-2, F48C1.3, his-65, his-57, his-48, his-47, snx-13, snr-1, cyb-2.1, acy-1, pptr-2,
ppm-1.G, lig-4, kle-2, dagl-2, akap-17A, clk-2, alh-11, T17H7.7, F54D10.5, C29E4.12, C07H6.2, snt-2, rps-29, col-85, Y71G12B.35, Y43F8C.3, unc-16, ZK1098.12, mdf-1, uri-1, tag-267, tag-266, rcor-1, mdt-18, kars-1,
col-71, Y73F8A.26, Y49F6B.2, H14E04.2, rbm-39, prx-19, pdr-1, orc-5, mdt-29, cyk-4, cyb-1, cdk-14, Y54G11A.2, sas-5, piit-1, dcp-66, srr-10, clic-1, C55A6.10, C55A6.1, usip-1, srd-4, sly-1, sip-1, romo-1,
npp-1, chk-1, aipl-1, Y54E10A.6, F36D3.1, pqn-42, mdt-27, haf-9, Y46E12BL.2, ric-3, rbm-12, Y106G6D.5, mlk-1, sgt-1, btbd-10, ucr-2.2, C43G2.3, ubxn-2, rpn-12, rpl-18, rplp-1, rad-23, phb-1, pab-2, isy-1
